Organism: Mus musculus
Source: miEAA, GO Annotations indirect mature

microRNAs (6):
mmu-miR-17-5p, mmu-miR-19b-3p, mmu-miR-301b-3p, mmu-miR-30e-5p, mmu-miR-362-5p, mmu-miR-9-5p

microRNA set: acetyl-CoA binding (GO:1905502)
